Compounds and their targets, Probes & Drugs
Organism: Homo sapiens

compound 8 [PMID: 17562362}: GRIN1 (antagonist; biochemical pActivity 9.0)
RISLENEMDAZ: GRIN1 (antagonist; drug target); GRIN2B (antagonist; drug target)
LOBENZARIT: GRIN1 (biochemical pActivity 4.6)
N-p-trans-Coumaroyltyramine: GRIN1 (biochemical pActivity 4.68); GRIN2B (biochemical pActivity 4.68)
ADCI: GRIN1 (biochemical pActivity 4.95)
(S,S)-GNE 5729: GRIN1 (biochemical pActivity 4.97); GRIN2A (biochemical pActivity 4.97)
PD132868: GRIN1 (biochemical pActivity 5.1); GRIN2D (biochemical pActivity 5.1); GRIN2C (biochemical pActivity 5.05)
PD129310: GRIN1 (biochemical pActivity 5.39); GRIN2C (biochemical pActivity 5.39)
CIQ: GRIN1 (biochemical pActivity 5.3; cellular pActivity 5.3); GRIN2D (biochemical pActivity 5.3; cellular pActivity 5.3); GRIN2C (biochemical pActivity 5.39; cellular pActivity 5.3)
LEVOXADROL: GRIN1 (biochemical pActivity 5.63); SIGMAR1 (biochemical pActivity 5.68)
Aspatofort: GRIN1 (biochemical pActivity 5.85)
PD181316: GRIN1 (biochemical pActivity 6.09)
N-trans-Cinnamoyltyramine: GRIN1 (biochemical pActivity 6.17); GRIN2B (biochemical pActivity 6.17)
ICX5608955: GRIN1 (biochemical pActivity 6.38)
PD210492: GRIN1 (biochemical pActivity 6.58)
ICX5608954: GRIN1 (biochemical pActivity 6.96)
ICX5608956: GRIN1 (biochemical pActivity 7.62)
ACEA-1031: GRIN1 (biochemical pActivity 7.7)
onfasprodil: GRIN1 (biochemical pActivity 8.08); GRIN2B (biochemical pActivity 8.08)
TRAXOPRODIL: GRIN1 (biochemical pActivity 8.1); GRIN2B (biochemical pActivity 5.12)
RO 25-6981 hydrochloride: GRIN1 (biochemical pActivity 8.22)
PD239627: GRIN1 (cellular pActivity 4.32); GRIN2A (cellular pActivity 4.32)
PREGNENOLONE SUCCINATE: GRIN1 (cellular pActivity 4.56); GRIN2B (cellular pActivity 4.56)
PD181981: GRIN1 (cellular pActivity 4.58); GRIN2A (cellular pActivity 4.58); GRIN2B (cellular pActivity 7.02)
PYD-106: GRIN1 (cellular pActivity 4.78); GRIN2C (cellular pActivity 4.78)
PD047530: GRIN1 (cellular pActivity 4.8); GRIN2B (cellular pActivity 4.8); GRIN2A (cellular pActivity 5.4)
PD181988: GRIN1 (cellular pActivity 5.11); GRIN2B (cellular pActivity 5.11)
PD181986: GRIN1 (cellular pActivity 5.43); GRIN2B (cellular pActivity 5.43)
NAB-14: GRIN1 (cellular pActivity 5.43); GRIN2C (cellular pActivity 5.43); GRIN2D (cellular pActivity 5.66)
R-(+)-EU-1180-453: GRIN1 (cellular pActivity 5.5); GRIN2C (cellular pActivity 5.5); GRIN2D (cellular pActivity 5.5)
QNZ46: GRIN1 (cellular pActivity 5.52); GRIN2D (cellular pActivity 5.52); GRIN2C (cellular pActivity 5.22)
GNE 6901: GRIN1 (cellular pActivity 6.42); GRIN2A (cellular pActivity 6.42); GRIA2 (cellular pActivity 5.46)
BDBM50597431: GRIN1 (cellular pActivity 6.51); GRIN2A (cellular pActivity 6.51); GRIN2B (cellular pActivity 6.75)
CYCLOLEUCINE: GRIN1 (inhibitor)
NYX-2925: GRIN2A (allosteric modulator; biochemical pActivity 10.26)
TCN 213: GRIN2A (allosteric modulator; biochemical pActivity 6.26)
GNE-8324: GRIN2A (biochemical pActivity 5.61)
MPX-004: GRIN2A (biochemical pActivity 7.21); GRIN1 (cellular pActivity 7.24)
MPX-007: GRIN2A (biochemical pActivity 7.79); GRIN1 (cellular pActivity 7.3); GRIN2B (cellular pActivity 4.64)
onfasprodil: GRIN2B (allosteric modulator; biochemical pActivity 8.08)
